# Elevated expression in NK-cells (cell type group)

Organism: Homo sapiens
Source: Human Protein Atlas

Genes (228):
- ABI3: (cell type enhanced, 80.5 nCPM)
- ADGRE5: (cell type enhanced, 656.2 nCPM)
- ADGRG5: (cell type enhanced, 137.6 nCPM)
- AKAP5: (cell type enhanced, 30.0 nCPM)
- AKNA: (cell type enhanced, 456.1 nCPM)
- ANXA2R: (cell type enhanced, 1.0 nCPM)
- AOAH: (cell type enhanced, 1697.6 nCPM)
- APBA2: (cell type enhanced, 65.1 nCPM)
- APOBEC3G: (cell type enhanced, 166.4 nCPM)
- APOBEC3H: (cell type enhanced, 13.4 nCPM)
- ARHGAP9: (cell type enhanced, 147.3 nCPM)
- ARHGEF1: (cell type enhanced, 165.3 nCPM)
- ARL4C: (cell type enhanced, 439.9 nCPM)
- ASTL: (cell type enhanced, 55.2 nCPM)
- BCL11B: (cell type enhanced, 151.1 nCPM)
- BIN2: (cell type enhanced, 339.3 nCPM)
- BTN3A1: (cell type enhanced, 96.5 nCPM)
- BTN3A2 (butyrophilin subfamily 3 member A2): (cell type enhanced, 124.4 nCPM)
- C16orf54: (cell type enhanced, 50.5 nCPM)
- CARD11: (cell type enhanced, 601.4 nCPM)
- CCL3: (cell type enhanced, 62.7 nCPM)
- CCL3L3: (group enriched, 3.9 nCPM)
- CCL4: (cell type enhanced, 414.0 nCPM)
- CCL4L2: (cell type enhanced, 38.8 nCPM)
- CCL5: (group enriched, 175.0 nCPM)
- CCR9: (cell type enhanced, 16.5 nCPM)
- CD160: (cell type enhanced, 111.5 nCPM)
- CD2: (group enriched, 142.3 nCPM)
- CD244: (cell type enhanced, 76.1 nCPM)
- CD247: (group enriched, 2151.4 nCPM)
- CD300A: (cell type enhanced, 100.4 nCPM)
- CD3E: (group enriched, 137.0 nCPM)
- CD48: (cell type enhanced, 216.7 nCPM)
- CD53 (CD53 molecule): (cell type enhanced, 455.4 nCPM)
- CD69: (cell type enhanced, 1210.9 nCPM)
- CD7: (group enriched, 774.1 nCPM)
- CD96 (CD96 molecule): (cell type enhanced, 656.5 nCPM)
- CEMIP2: (cell type enhanced, 1572.1 nCPM)
- CEP78: (cell type enhanced, 164.1 nCPM)
- CLEC2B: (cell type enhanced, 396.8 nCPM)
- CLEC2D: (cell type enhanced, 299.0 nCPM)
- CMC1: (cell type enhanced, 491.4 nCPM)
- CNOT6L: (cell type enhanced, 1164.4 nCPM)
- COLQ: (cell type enhanced, 87.4 nCPM)
- CORO1A: (cell type enhanced, 287.5 nCPM)
- CRTAM: (cell type enhanced, 73.8 nCPM)
- CST7: (cell type enhanced, 596.0 nCPM)
- CTSW: (cell type enhanced, 455.0 nCPM)
- CXCR4: (cell type enhanced, 959.7 nCPM)
- CXCR6 (C-X-C motif chemokine receptor 6): (cell type enhanced, 28.3 nCPM)
- CYTIP: (cell type enhanced, 459.5 nCPM)
- DENND1C: (cell type enhanced, 63.0 nCPM)
- DOK2: (cell type enhanced, 146.1 nCPM)
- DRAXIN: (cell type enhanced, 15.7 nCPM)
- DUSP2: (cell type enhanced, 662.5 nCPM)
- ENSG00000255641: (group enriched, 28.1 nCPM)
- ENSG00000290149: (cell type enhanced, 38.3 nCPM)
- EOMES: (group enriched, 67.7 nCPM)
- ETS1 (ETS proto-oncogene 1, transcription factor): (cell type enhanced, 688.7 nCPM)
- FASLG: (group enriched, 52.7 nCPM)
- FCMR (Fc mu receptor): (cell type enhanced, 108.3 nCPM)
- FCRL3: (cell type enhanced, 47.1 nCPM)
- FCRL4: (cell type enhanced, 3.8 nCPM)
- FCRL6: (group enriched, 81.1 nCPM)
- FGFBP2: (group enriched, 326.0 nCPM)
- FSD1 (fibronectin type III and SPRY domain containing 1): (cell type enhanced, 24.7 nCPM)
- FYN: (cell type enhanced, 1966.4 nCPM)
- GBP5: (group enriched, 97.3 nCPM)
- GFI1: (cell type enhanced, 21.4 nCPM)
- GFOD1: (cell type enhanced, 298.2 nCPM)
- GIMAP4: (cell type enhanced, 104.0 nCPM)
- GIMAP5: (cell type enhanced, 7.4 nCPM)
- GIMAP6: (group enriched, 43.3 nCPM)
- GIMAP7 (GTPase, IMAP family member 7): (group enriched, 199.9 nCPM)
- GNG2 (G protein subunit gamma 2): (cell type enhanced, 1112.2 nCPM)
- GNLY: (cell type enriched, 3025.1 nCPM)
- GOLGA8O: (cell type enhanced, 4.1 nCPM)
- GPR141: (cell type enhanced, 4.1 nCPM)
- GPR15: (group enriched, 12.1 nCPM)
- GPR171: (cell type enhanced, 44.1 nCPM)
- GPR174: (cell type enhanced, 71.8 nCPM)
- GPR65: (cell type enhanced, 216.8 nCPM)
- GPRIN3: (cell type enhanced, 263.8 nCPM)
- GSAP: (cell type enhanced, 285.0 nCPM)
- GZMA: (group enriched, 1124.5 nCPM)
- GZMB: (group enriched, 795.0 nCPM)
- GZMH: (group enriched, 163.2 nCPM)
- GZMK: (group enriched, 162.0 nCPM)
- GZMM (granzyme M): (group enriched, 209.9 nCPM)
- HAVCR2: (cell type enhanced, 174.7 nCPM)
- HCST: (cell type enhanced, 726.2 nCPM)
- HSH2D: (cell type enhanced, 205.9 nCPM)
- IFNG: (group enriched, 231.6 nCPM)
- IFNL1: (group enriched, 4.8 nCPM)
- IKZF1: (cell type enhanced, 596.0 nCPM)
- IKZF3: (group enriched, 309.7 nCPM)
- IL12RB1: (cell type enhanced, 29.9 nCPM)
- IL12RB2: (cell type enhanced, 355.6 nCPM)
- IL21R: (cell type enhanced, 109.0 nCPM)
- IL27RA: (cell type enhanced, 8.0 nCPM)
- IL2RB: (cell type enhanced, 288.1 nCPM)
- IL2RG: (cell type enhanced, 11.3 nCPM)
- IL9R: (cell type enhanced, 3.9 nCPM)
- ITGA4: (cell type enhanced, 416.5 nCPM)
- ITGAL: (cell type enhanced, 292.9 nCPM)
- ITGB2: (cell type enhanced, 269.4 nCPM)
- ITGB7: (cell type enhanced, 40.3 nCPM)
- ITK (IL2 inducible T cell kinase): (cell type enhanced, 295.4 nCPM)
- KIR2DL1: (cell type enriched, 1.8 nCPM)
- KIR2DL4: (cell type enriched, 14.9 nCPM)
- KIR2DS4 (killer cell immunoglobulin like receptor, two Ig domains and short cytoplasmic tail 4 (gene/pseudogene)): (cell type enriched, 3.1 nCPM)
- KIR3DL1: (cell type enriched, 5.9 nCPM)
- KIR3DL2: (cell type enriched, 2.1 nCPM)
- KLRB1: (group enriched, 950.8 nCPM)
- KLRC1: (group enriched, 282.6 nCPM)
- KLRC2 (killer cell lectin like receptor C2): (cell type enhanced, 30.3 nCPM)
- KLRC4: (cell type enhanced, 3.9 nCPM)
- KLRD1: (group enriched, 1052.7 nCPM)
- KLRF1: (cell type enriched, 512.1 nCPM)
- KLRF2: (cell type enhanced, 14.1 nCPM)
- KLRG1: (cell type enhanced, 72.4 nCPM)
- KLRK1: (group enriched, 22.5 nCPM)
- KRT73: (cell type enhanced, 2.0 nCPM)
- KRT81: (cell type enhanced, 59.7 nCPM)
- LAT2: (cell type enhanced, 148.0 nCPM)
- LAX1: (cell type enhanced, 51.2 nCPM)
- LCK: (cell type enhanced, 172.2 nCPM)
- LIM2: (cell type enhanced, 4.7 nCPM)
- LPCAT1: (cell type enhanced, 59.4 nCPM)
- LSP1: (cell type enhanced, 32.7 nCPM)
- MATK: (group enriched, 179.7 nCPM)
- MCTP2: (cell type enhanced, 1094.8 nCPM)
- METRNL: (cell type enhanced, 29.0 nCPM)
- MICB: (cell type enhanced, 1.9 nCPM)
- MYBL1: (cell type enhanced, 260.0 nCPM)
- MYO1G: (cell type enhanced, 69.0 nCPM)
- NCR1: (cell type enriched, 24.0 nCPM)
- NCR2: (group enriched, 11.1 nCPM)
- NCR3 (natural cytotoxicity triggering receptor 3): (cell type enhanced, 45.2 nCPM)
- NKG7 (natural killer cell granule protein 7): (cell type enhanced, 2043.7 nCPM)
- NLRC3: (cell type enhanced, 107.6 nCPM)
- NMUR1: (cell type enhanced, 35.9 nCPM)
- ORAI1: (cell type enhanced, 3.3 nCPM)
- OSBPL5: (cell type enhanced, 165.0 nCPM)
- P2RY10: (cell type enhanced, 48.2 nCPM)
- P2RY11: (cell type enhanced, 16.3 nCPM)
- P2RY8: (cell type enhanced, 211.3 nCPM)
- PALD1: (cell type enhanced, 247.1 nCPM)
- PARP15: (cell type enhanced, 113.6 nCPM)
- PARP8: (cell type enhanced, 1462.3 nCPM)
- PATL2: (cell type enhanced, 25.7 nCPM)
- PDE4A: (cell type enhanced, 237.4 nCPM)
- PDZD4: (cell type enhanced, 20.4 nCPM)
- PIP4K2A: (cell type enhanced, 1232.7 nCPM)
- PITPNC1: (cell type enhanced, 1400.8 nCPM)
- PPP1R16B: (cell type enhanced, 516.2 nCPM)
- PPP2R5C: (cell type enhanced, 888.6 nCPM)
- PRF1: (cell type enriched, 737.8 nCPM)
- PRKCH: (cell type enhanced, 1248.0 nCPM)
- PRKCQ: (cell type enhanced, 275.2 nCPM)
- PTGDR: (cell type enhanced, 167.1 nCPM)
- PTGER2: (cell type enhanced, 68.7 nCPM)
- PTPN22: (group enriched, 505.8 nCPM)
- PTPN7: (cell type enhanced, 127.0 nCPM)
- PTPRCAP: (cell type enhanced, 12.4 nCPM)
- PVRIG: (cell type enhanced, 1.4 nCPM)
- PYHIN1 (pyrin and HIN domain family member 1): (group enriched, 495.0 nCPM)
- RAC2: (cell type enhanced, 319.9 nCPM)
- RASA3: (cell type enhanced, 69.3 nCPM)
- RASAL3: (cell type enhanced, 98.1 nCPM)
- RASGRP1: (cell type enhanced, 153.8 nCPM)
- RNF125 (ring finger protein 125): (cell type enhanced, 46.6 nCPM)
- RNF166: (cell type enhanced, 82.2 nCPM)
- RUNX3: (cell type enhanced, 582.8 nCPM)
- S1PR5: (cell type enhanced, 81.7 nCPM)
- SAMD3: (cell type enhanced, 533.6 nCPM)
- SASH3: (cell type enhanced, 80.2 nCPM)
- SCML4: (cell type enhanced, 317.6 nCPM)
- SELPLG: (cell type enhanced, 109.6 nCPM)
- SH2D1A: (group enriched, 11.7 nCPM)
- SH2D1B: (group enriched, 167.4 nCPM)
- SH2D2A: (cell type enhanced, 125.2 nCPM)
- SHISAL2A: (cell type enhanced, 33.3 nCPM)
- SKAP1: (cell type enhanced, 1237.0 nCPM)
- SLA2: (cell type enhanced, 257.5 nCPM)
- SLAMF6: (cell type enhanced, 109.7 nCPM)
- SLAMF7: (group enriched, 101.0 nCPM)
- SLFN12L (schlafen family member 12 like): (group enriched, 325.5 nCPM)
- SLFN13: (cell type enhanced, 93.6 nCPM)
- SNX20: (cell type enhanced, 23.7 nCPM)
- SP140 (SP140 nuclear body protein): (cell type enhanced, 153.9 nCPM)
- SPN: (cell type enhanced, 2.7 nCPM)
- SPON2: (cell type enhanced, 357.1 nCPM)
- STAT4 (signal transducer and activator of transcription 4): (cell type enhanced, 1245.0 nCPM)
- SYTL3: (cell type enhanced, 1924.6 nCPM)
- TAP1: (cell type enhanced, 8.4 nCPM)
- TARP (TCR gamma alternate reading frame protein): (cell type enhanced, 65.3 nCPM)
- TBC1D10C: (cell type enhanced, 112.2 nCPM)
- TBC1D31: (cell type enhanced, 93.6 nCPM)
- TBX21: (group enriched, 95.2 nCPM)
- TG: (cell type enhanced, 117.2 nCPM)
- TIGIT: (group enriched, 59.4 nCPM)
- TMC8: (cell type enhanced, 172.9 nCPM)
- TMIGD2: (group enriched, 147.0 nCPM)
- TNFRSF18 (TNF receptor superfamily member 18): (cell type enhanced, 118.4 nCPM)
- TNFRSF9: (cell type enhanced, 26.3 nCPM)
- TNFSF14: (cell type enhanced, 53.3 nCPM)
- TRAF3IP3: (cell type enhanced, 177.2 nCPM)
- TRAT1: (cell type enhanced, 42.1 nCPM)
- TRAV13-2: (cell type enhanced, 1.1 nCPM)
- TRBC1: (group enriched, 147.9 nCPM)
- TRBC2 (T cell receptor beta constant 2): (cell type enhanced, 89.9 nCPM)
- TRDC: (group enriched, 203.3 nCPM)
- TRGC1: (cell type enhanced, 16.6 nCPM)
- TRGC2: (cell type enhanced, 54.0 nCPM)
- TRGV10: (group enriched, 5.2 nCPM)
- TRGV2 (T cell receptor gamma variable 2): (group enriched, 1.9 nCPM)
- TRGV8 (T cell receptor gamma variable 8): (cell type enhanced, 1.4 nCPM)
- TRGV9: (group enriched, 24.6 nCPM)
- TSPAN32: (cell type enhanced, 54.8 nCPM)
- TXK: (cell type enhanced, 792.4 nCPM)
- XCL1: (group enriched, 232.2 nCPM)
- XCL2: (group enriched, 321.9 nCPM)
- YES1: (cell type enhanced, 528.7 nCPM)
- ZAP70: (cell type enhanced, 127.3 nCPM)
- ZBP1: (cell type enhanced, 46.0 nCPM)
- ZNF80: (group enriched, 3.3 nCPM)
- ZNF831: (cell type enhanced, 113.4 nCPM)
